PMC7486119-elife-60637-supp1.xlsx-Up log2FC 1-Unnamed 1
Homo sapiens, Enrichr library Rummagene signatures

Study: PMC7486119
Set type: gene sets mined from supplementary tables of open-access papers
Resource: https://rummagene.com/

Labelled up (259):
ABHD6, ADA, ADD3, ADGRG2, ADRB3, AKAP12, AKR1C1, AKR1C2, AKR1C3, AKR1C4, ALX4, AMER2, ANO6, ANXA6, APBB1IP, APCDD1, ARFGAP3, ARHGAP15, ARHGAP30, ARHGDIB, ARMCX1, ARMCX2, ATXN1, BAHCC1, BARHL2,
BASP1, BCAT1, BCL11B, CACNA2D1, CAV1, CAV2, CAVIN2, CAVIN3, CC2D2A, CD3E, CD3G, CD53, CD84, CD99, CDH11, CDK6, CEBPZ, CES1, CES1P1, CIRBP, CLMP, CLVS2, CMBL, CNRIP1, CNTNAP2,
COA4, CRIP1, CRIP2, CSRP1, CTHRC1, CTSS, CYP4F22, DAB1, DAPK1, DCDC2, DDX54, DLC1, DLG2, DLGAP1, DNAJA4, DNAJC12, DNTT, DOCK2, DPYSL2, DUSP6, ECM1, EHD4, ENPEP, EPHA2, EVL,
FADS2, FCGRT, FERMT3, FN1, FNBP1, FTL, FYB1, FZD1, FZD8, GAP43, GDF15, GIMAP1, GLI3, GPRASP1, GRAP2, GRP, GRWD1, GSTM1, GSTM4, GSTM5, H1-3, HCLS1, HMGA2, HMOX2, HSPB8,
HSPH1, IFIT1, IFIT1B, IFIT3, IGF2BP1, IKZF1, IL1A, IL1RAP, INA, ISG15, ITGA4, ITGA5, ITM2A, JAG1, JCAD, JUN, KDSR, KLHDC7B, LARP6, LCK, LCP1, LEF1, LGALS1, LIMD2, LPXN,
LYZ, MACF1, MAP1A, MAP1B, MGRN1, MLLT11, MMP1, MNDA, MT1X, MT2A, MTHFD1, MXRA7, NCKAP1L, NEFL, NEFM, NEGR1, NEXN, NGFR, NINJ2, NOPCHAP1, NOS1, NPRL3, NPTXR, NPY1R, NR0B1,
NRCAM, NRGN, NTNG1, NUCLEOLIN, OAS1, OAS2, OLFM3, OLFML3, OPLAH, PAG1, PARVB, PCDH7, PCLAF, PCSK2, PHOSPHO1, PKP1, PLA2G4A, PNMA2, POLR3K, POR, POU1F1, PPT2, PREX1, PRKCB, PRSS35,
PTPRC, PYHIN1, RAB3B, RB1, RBBP4, RBM3, RCN3, RCSD1, RDX, RHOH, RIN1, RIPPLY3, RNASEH2B, RNF168, SAMSN1, SARM1, SASH3, SCARB1, SDC2, SERPINB2, SERPINB8, SERPINB9, SERPINE2, SERPINH1, SH2D1A,
SIRPA, SLAIN1, SLC16A1, SLC1A1, SLC26A2, SLC30A3, SLC35G2, SLC6A6, SLC7A5, SLK, SMPD1, SMPDL3A, SNX18, SORD, SOX1, SOX2, SPART, SPATA13, SPN, SSBP2, SSNA1, STEAP1, STEAP1B, STMN3, SYNPR,
SYT1, SYT6, TAGLN, TCF12, TCF7L2, TGFB1, THY1, TNC, TNFAIP6, TNFRSF10A, TNFRSF10B, TNFRSF10C, TNFRSF10D, TOX, TOX2, TPM2, TPSAB1, TPSB2, TRIM44, TSPAN7, TSPAN8, TSPYL5, TTYH3, UAP1, UGT3A1,
UGT3A2, VAV1, VIM, WARS1, WAS, XAF1, ZAP70, ZFPM2, ZNF703
